# L-methylmalonyl-CoA metabolic process

Organism: Xenopus tropicalis
Source: Gene Ontology annotations
Aspect: biological process
Evidence codes: IBA biological aspect of ancestor

The chemical reactions and pathways involving L-methylmalonyl-CoA, the L-enantiomer of 2-carboxypropanoyl-CoA. S-methylmalonyl-CoA is an intermediate in the beta oxidation of odd-numbered fatty acids in animals.

Genes annotated directly (1):
- mcee (methylmalonyl-CoA epimerase): involved in, IBA

Identifier: GO:0046491
Synonyms: L-methylmalonyl-CoA metabolism
Parent terms: is a acyl-CoA metabolic process
